Organism: Saccharomyces cerevisiae
Source: YeastEnrichr library PPI Hubs BioGRID 2018
Set type: interaction partners of the named gene

Genes (57):
ARC15 ATP3 AYR1 CBR1 CCR4 COX7 CSE4 DAP1 DIC1 DJP1 DPM1 DSL1 DYN2 ERG9 FAT1 FIS1 FMP52 FOL1 GCN3 GET1 GSF2 HFD1 HSP104 IML2 INP1
ISC1 IXR1 JSN1 KAP104 MCR1 MDV1 MSP1 NCA2 NPY1 OM14 PET8 PEX13 PEX17 PEX19 PEX2 PEX29 PEX3 PEX30 PTH2 QCR9 RPN11 SAM35 SEC27 SPS1 SRO9
SSB2 TCD1 TOM22 UBC YPT7 YTP1 ZEO1

Gene list: PET10
